Phytophthora megasperma: curated Gene Ontology annotations
Source: UniProt-GOA
Evidence codes: ISS sequence or structural similarity

ATP hydrolysis activity (molecular function, GO:0016887)
- P13363 (Actin): enables, ISS

cytochrome-c oxidase activity (molecular function, GO:0004129)
- COX1 (Cytochrome c oxidase subunit 1): enables, ISS
- COX2 (Cytochrome c oxidase subunit 2): enables, ISS

mitochondrial inner membrane (cellular component, GO:0005743)
- cob (Cytochrome b): located in, ISS
- COX1: located in, ISS
- COX2: located in, ISS
